KRT36
Homo sapiens, Harmonizome dataset Pathway Commons Protein-Protein Interactions

keratin 36, type I. The protein encoded by this gene is a member of the keratin gene family. This type I hair keratin is an acidic protein which heterodimerizes with type II keratins to form hair and nails. The type I hair keratins are clustered in a region of chromosome 17q12-q21 and have the same direction of transcription. [provided by RefSeq, Jul 2008] (NCBI Entrez Gene Database, 8689)

Link: http://www.ncbi.nlm.nih.gov/gene/8689
Set type: interacting protein
Association: protein-protein associations from low-throughput or high-throughput protein-protein interaction data
Measurement: association by data aggregation

Genes (104):
PTPN11, SLC25A12, CAD, CTTN, SEC61B, DARS1, RAB24, PHB1, GRB2, CNOT1, RAB1A, USP8, GNAI3, STIP1, KRT33B, KRT85, GLA, MOG, LYAR, AP1B1, MYCBP, GAB2, KRT31, TRAF2, TUBA1A,
BAG5, CLPB, AP2A2, SHC1, SPTLC2, WDR45, DNPEP, PIK3R1, KRT27, HRNR, NPEPPS, FYB1, FLNC, CRK, GDI2, NMD3, DNM3, GDI1, AP2S1, UBR4, TTC4, TWF2, FCHO2, NECAP2, USP22,
AP2A1, EIF3I, KRT8, KRT82, LRRK1, MCCC2, ARAP1, BTK, GALK1, EPS15, GPHN, NSF, CD2AP, ASAP1, APP, FXR2, GYG1, CBL, ABRAXAS2, AP2M1, ELF3, HSPG2, CUL3, GAB1, RAB5C,
CLPX, STON2, SKAP2, ATG2B, ATG2A, BABAM2, PSTPIP2, KRT33A, DNM2, FUS, DYNC1H1, UBASH3B, DSG1, NCKIPSD, AP2B1, KRT35, OTUD4, DNAJB1, PTPRA, BMP2K, PIK3R2, HSPBP1, SUPT5H, ATP5MK, TFG,
LCP2, AURKA, OAT, NDUFAF3
